# (4S)-4-ammoniopentanoate

Organism: Homo sapiens
Source: Probes & Drugs

Targets (16):
- GABRA3 (gamma-aminobutyric acid type A receptor subunit alpha3): biochemical pActivity 5.33
- GABRQ (gamma-aminobutyric acid type A receptor subunit theta): biochemical pActivity 5.33
- GABRB2 (gamma-aminobutyric acid type A receptor subunit beta2): biochemical pActivity 5.33
- GABRA2 (gamma-aminobutyric acid type A receptor subunit alpha2): biochemical pActivity 5.33
- GABRD (gamma-aminobutyric acid type A receptor subunit delta): biochemical pActivity 5.33
- GABRA5 (gamma-aminobutyric acid type A receptor subunit alpha5): biochemical pActivity 5.33
- GABRA4 (gamma-aminobutyric acid type A receptor subunit alpha4): biochemical pActivity 5.33
- GABRG1 (gamma-aminobutyric acid type A receptor subunit gamma1): biochemical pActivity 5.33
- GABRE (gamma-aminobutyric acid type A receptor subunit epsilon): biochemical pActivity 5.33
- GABRB1 (gamma-aminobutyric acid type A receptor subunit beta1): biochemical pActivity 5.33
- GABRA1 (gamma-aminobutyric acid type A receptor subunit alpha1): biochemical pActivity 5.33
- GABRA6 (gamma-aminobutyric acid type A receptor subunit alpha6): biochemical pActivity 5.33
- GABRB3 (gamma-aminobutyric acid type A receptor subunit beta3): biochemical pActivity 5.33
- GABRG2 (gamma-aminobutyric acid type A receptor subunit gamma2): biochemical pActivity 5.33
- GABRP (gamma-aminobutyric acid type A receptor subunit pi): biochemical pActivity 5.33
- GABRG3 (gamma-aminobutyric acid type A receptor subunit gamma3): biochemical pActivity 5.33
